Disease: Dyggve-Melchior-Clausen disease
Species: Rattus norvegicus
Database: Rat Genome Database disease ontology annotations
Description: A spondyloepimetaphyseal dysplasia characterized by clawed fingers, platyspondyly of the spine, abnormalities of the iliac crest, intellectual disability and mucopolysaccharide in the urine that has material basis in homozygous or compound heterozygous mutation in the DYM gene on chromosome 18q21.
Identifier: DOID:0111167
Synonyms: DMC; DMC disease; Dyggve-Melchior-Clausen syndrome; Dyggve-Melchior-Clausen syndrome X linked; pseudo-Morquio disease type I
Parent terms: is a autosomal recessive disease; is a spondyloepimetaphyseal dysplasia; is a intellectual disability; is a syndrome; is a Dwarfism
Child terms with annotated genes: Smith-McCort dysplasia (2)
Evidence codes: ISO sequence orthology

Genes annotated directly (1):
- Dym (dymeclin): ISO from CTD; ISO from OMIM; ISO from ClinVar PMID:12491225

Further genes annotated to more specific terms (1):
- Rab33b (RAB33B, member RAS oncogene family)
